# GO0071359 cellular response to dsrna

Organism: Homo sapiens
Source: miEAA, miRWalk GO mature

microRNAs (4):
- hsa-miR-125b-5p
- hsa-miR-296-3p
- hsa-miR-383-5p
- hsa-miR-93-5p
